ZNF337 (zinc finger protein 337)
Homo sapiens, ChEA3 tissue library, muscle

Content: genes co-expressed with the factor in samples of this tissue

Co-expressed genes (300):
CTD-2547E10.6, AC005779.2, RP11-295P9.13, RP11-262H14.11, CHST4, AC016582.2, RP11-213G2.1, GJA9, SMIM2, RP11-403I13.4, KIZ, RP11-343C2.9, RP4-777O23.3, RP11-795F19.5, CCL27, NR2E3, RP3-465N24.5, RP4-614O4.11, SIGLEC22P, RP5-937E21.8, RNASE2, CPLX3, REG3A, LMAN1L, AC025263.3,
UOX, AC007272.3, RP11-433C9.3, GLUD1P6, GS1-600G8.4, CYP4A26P, AC004381.8, PDZK1P1, CEACAM20, IGHE, CTD-2285G11.1, TMEM247, FAM25BP, SAA2-SAA4, NME2P1, RNY4P13, PPP1R2P1, RP11-343C2.7, TDH, RP11-1223D19.2, HSFY2, RP11-322N21.2, CYP4F2, GIMD1, DEFB109B,
MRPL35P3, RP11-106M3.2, PSPC1P1, RNF186, RP11-15B24.3, RP11-23J9.7, RP11-586K12.13, FAM25A, PFN1P3, ENPP7P3, RP11-402G3.5, RP11-382B18.5, MS4A15, XX-FW81066F1.2, OR5BK1P, GJB4, RP11-848G14.2, C11orf97, C3orf85, RP11-84A14.6, ANTXRLP1, CLEC20A, RP11-55J15.2, ANKRD62P1, RNASE7,
CTD-2313N18.7, RP11-73B2.6, GPR79P, AC144568.4, MUC22, CYP4F25P, WHR1B, SIGLEC6, GOLGA8M, CSPG4P5, MT1X, OR7E101P, KRTAP5-2, OOSP1, PIK3R6, AC009120.3, CTC-479C5.6, DEFB131A, OR5H5P, HCG22, HCG27, HSD3B1, TCL1B, UBE2Q2P16, RAB40AL,
RP11-508N22.9, PRSS51, RP11-697N18.3, RP11-192N10.2, RP11-505K9.4, RP11-885B4.2, PPP1R2, CCDC196, SPTLC1P1, OR5BT1P, PGBD4P3, RP11-131M6.1, RP11-1223D19.1, ENPP7P4, RP11-77K12.5, LINC00674, SFTA2, YTHDF3, RP11-1221G12.2, AC003958.1, KRT41P, RP11-69H7.2, AC090958.5, RP11-236F9.2, AC092835.2,
RP11-204M4.2, IMPA1P1, RP11-403P17.5, RP11-141C7.5, SPDYE18, UBE2Q2P6, VPS11, PRSS2, PARP4P3, IFITM4P, SNX18P2, RP11-574K11.31, FAM187B2P, XXBAC-BPG32J3.20, BP-2171C21.2, RPS21P4, HLA-DRB6, RP11-475I24.9, ATE1OSP, RP11-369J21.13, DEFB109D, SNX18P26, ATXN3L, ANTXRL, TRIM26BP,
PFN1P4, RNF2P1, SULT1A3, ZFP92, TEX21P, ACMSD, MIPEPP3, RP11-403I13.9, SMURF2P1, RP11-206L10.8, AGAP13P, SCAMP1, ACKR5, RP11-294C11.9, REP15, CYP2G1P, RP11-346J10.2, AC007389.1, PPP1R2P2, C3orf86P, RP11-274B21.13, AL365273.1, GLUD1P2, ACR, PKD1L3,
KRT18P12, CD99P1, CSPG4P4Y, RP11-322E11.6, CSPG4P3Y, CALHM6, CELF6, ESRRAP2, SRD5A2, IDSP1, ULK4P2, CTD-2666L21.1, RP11-440I14.4, PDXDC1, OR4N2, RP11-741G21.1, RP11-335G20.7, AC243587.1, HMGN2P5, RP11-529I21.2, MGAM2, RP11-96L14.7, ALPP, EEF1DP2, RP11-145E5.5,
GRAMD4P2, ZNF550, RP11-303G3.6, RP11-553K23.2, RP11-392E22.5, RP11-81A22.5, OR4A40P, RP11-474N8.9, PPP1R2P6, RP11-402G3.3, AP002884.2, ZBTB32, NUPR2, AGAP10P, AC010547.9, MISFA, RP11-844P9.2, GS1-259H13.13, RNASE3, NFATC3, LILRA3, RP11-119D9.4, DPPA2P4, RP13-644M16.4, RP11-686G8.1,
CASP8AP2, RP11-50E11.2, FAM74A3, HMGN2P27, NBPF5P, HNRNPCP2, HMGN2P20, ZBTB45P1, H3P4, AC131097.4, HLA-J, SPINK7, OR8T1P, MICE, XXBAC-BPG181B23.6, TMEM238L, SYNJ2BP-COX16, TPTE2P3, RP11-407P15.1, TMEM61, OR2A1, RP11-166N6.3, ABCB1, RPSAP41, RAB44,
RP11-157L3.6, ABHD16A, KIF28P, SEPTIN14P19, RRN3P2, RP11-466P24.5, CTC-295J13.3, RP11-248C1.3, TMED6, AC018804.6, AC090774.2, LINC00431, FCGR1A, ACSM4, OR6E1P, RP11-672F9.1, RPL23AP51, TRDC, RP11-746M1.8, MOXD2P, TRGV3, PGA4, PGA5, AF011889.5, RP11-119F19.4,
KCNE2, POLDIP2, ENDOU, RP11-495P10.10, RP11-763B22.3, RP11-113K21.3, GPR146, FRG2KP, NPM1P23, OR2C3, RP11-464D20.2, RP11-294C11.11, SERHL2, DEFB109A, RP4-803A2.2, SRP54-AS1, RP11-23J9.6, NOL12, AC005255.5, ZP3RP, PTCHD3P1, RP11-536P16.4, AP005242.1, GRIFIN, GPAA1P2
